# TG(18:2(9Z,12Z)/18:4(6Z,9Z,12Z,15Z)/o-18:0)

Organism: Homo sapiens
Source: Harmonizome dataset HMDB Metabolites of Enzymes
Set type: metabolite
Association: protein-metabolite associations by manual literature curation
Measurement: association by literature curation

Genes (34):
- APOA1 (apolipoprotein A1)
- APOA4 (apolipoprotein A4)
- APOA5 (apolipoprotein A5)
- APOB (apolipoprotein B)
- APOC3 (apolipoprotein C3)
- APOE (apolipoprotein E)
- CD36 (CD36 molecule (CD36 blood group))
- CEL (carboxyl ester lipase)
- CES1 (carboxylesterase 1)
- CETP (cholesteryl ester transfer protein)
- CPT1A (carnitine palmitoyltransferase 1A)
- CPT1B (carnitine palmitoyltransferase 1B)
- CPT2 (carnitine palmitoyltransferase 2)
- DGAT1 (diacylglycerol O-acyltransferase 1)
- DGAT2 (diacylglycerol O-acyltransferase 2)
- LIPA (lipase A, lysosomal acid type)
- LIPC (lipase C, hepatic type)
- LIPE (lipase E, hormone sensitive type)
- LIPF (lipase F, gastric type)
- LIPG (lipase G, endothelial type)
- LPL (lipoprotein lipase)
- MGLL (monoglyceride lipase)
- MOGAT1 (monoacylglycerol O-acyltransferase 1)
- MOGAT2 (monoacylglycerol O-acyltransferase 2)
- MOGAT3 (monoacylglycerol O-acyltransferase 3)
- MTTP (microsomal triglyceride transfer protein)
- P4HB (prolyl 4-hydroxylase subunit beta)
- PLB1 (phospholipase B1)
- PNLIP (pancreatic lipase)
- PNLIPRP1 (pancreatic lipase related protein 1)
- PNLIPRP2 (pancreatic lipase related protein 2 (gene/pseudogene))
- PNPLA3 (patatin like domain 3, 1-acylglycerol-3-phosphate O-acyltransferase)
- PNPLA4 (patatin like domain 4, phospholipase and triacylglycerol lipase)
- SLC27A1 (solute carrier family 27 member 1)

Link: http://www.hmdb.ca/metabolites/HMDB52770
